PID_ATF2_PATHWAY
Rattus norvegicus, MSigDB C2, Enrichment Map gene sets

Note: members projected from human orthologs

Genes (56):
Arg1, Atf2, Atf3, Bcl2, Bcl2l1, Brca1, Cbfb, Ccna2, Ccnd1, Cdk4, Col24a1, Creb1, Csrp2, Cul3, Ddit3, Dusp1, Dusp10, Dusp5, Dusp8, Esr1, Fos, Gadd45a, Hbg1, Hes1, Hrk,
Ifng, Il23a, Il6, Ins2, Jdp2, Jun, Junb, Jund, Kat5, Macroh2a1, Mapk1, Mapk11, Mapk14, Mapk3, Mapk8, Mapk9, Mmp2, Nf1, Nos2, Pdgfra, Plau, Pou2f1, Ppargc1a, Prkca, Rb1,
Ruvbl2, Sele, Serpinb5, Socs3, Tgfb2, Th
